Organism: Homo sapiens
Source: Enrichr library Rare Diseases GeneRIF Gene Lists
Set type: genes associated with a disease
Resource: https://www.ncbi.nlm.nih.gov/gene/about-generif

Genes (19):
ACE CBS CHD7 CRELD1 DNAH11 FOXP1 GATA4 GATA6 GDF1 JAG1 MKS1 MTHFR MTRR NKX2-5 PTPN11 SLC19A1 SRGAP3 TBX1 TBX5

Gene list: Atrioventricular septal defect
